Organism: Homo sapiens
Source: Probes & Drugs

Targets (5):
- OPRM1 (opioid receptor mu 1): antagonist; biochemical pActivity 8.8
- THRB (thyroid hormone receptor beta): biochemical pActivity 4.3
- OPRK1 (opioid receptor kappa 1): antagonist; biochemical pActivity 8.4
- FFP: biochemical pActivity 4.05
- OPRD1 (opioid receptor delta 1): inverse agonist, antagonist; biochemical pActivity 8.4

Compound: BNTX
